parturition
Homo sapiens, Harmonizome dataset GO Biological Process Annotations 2015

The reproductive process in which the parent is separated from its offspring either by giving birth to live young or by laying eggs. (Gene Ontology, GO_0007567)

Link: http://amigo.geneontology.org/amigo/term/GO:0007567
Set type: biological process

Genes (7):
CRH, CRHR1, HPGD, MAFF, NRK, PLA2G4C, PTGFR
